mitochondrial trifunctional protein deficiency
Homo sapiens, Alliance of Genome Resources disease annotations

A lipid metabolism disorder characterized by abnormal fatty acid oxidation resulting a wide range of clinical manifestations from several neonatal symptoms including cardiomyopathy, hypoglycemia, metabolic acidosis, skeletal myopathy and neuropathy, liver disease and death to a more mild phenotype including peripheral polyneuropathy, episodic rhabdomyolysis and pigmentary retinopathy.

Identifier: DOID:0111277
Synonyms: MTPD; TFPD; TFP deficiency; trifunctional protein deficiency
Parent terms: is a autosomal recessive disease; is a lipid metabolism disorder
Child terms with annotated genes: mitochondrial trifunctional protein deficiency 2 (1); mitochondrial trifunctional protein deficiency 1 (1)
Evidence codes: IEA electronic annotation

Associated genes (1):
- HADHB (hydroxyacyl-CoA dehydrogenase trifunctional multienzyme complex subunit beta): implicated via orthology, IEA based on Mtpβ (Dme)

Further genes annotated to more specific terms (1):
- HADHA (hydroxyacyl-CoA dehydrogenase trifunctional multienzyme complex subunit alpha)
